# MXD1 (MAX dimerization protein 1)

Organism: Homo sapiens
Source: ChEA3 tissue library, skin
Content: genes co-expressed with the factor in samples of this tissue

Co-expressed genes (300):
IL1RN, SERPINB13, MAST4, MAL2, ABLIM1, NCCRP1, DSC2, CDC50B, FBXO45, SLC12A6, MPZL2, KLF3, PRRG4, TJP1, BLNK, RAB10, PELI1, SOX7, GAREM1, CLIP1, ERN1, ESRP1, FAM110C, ELOVL7, MBOAT2,
KDM7A, C12orf56, HOOK1, SLC28A3, MYO5B, LRATD1, MFSD6, CSTA, BPIFC, TACSTD2, MPZL3, KLF5, CDS1, MYO6, DOCK9, STON2, KCNK1, GSDMA, SPOPL, TMPRSS11D, RAB11FIP1, VPS4B, TP63, LRRC8B, RNF144B,
PRDM1, STRN, CXCL16, HK2, DSG3, TTC22, FAM135A, DLX5, HCAR2, DENND2C, SDR42E1, STK24, IL1R2, ANKRD22, PLA2G4D, MAPK6, OCLN, PTPN12, SACK1B, NIPAL1, JMY, TMOD3, TMCC3, DAPP1, LPAR5,
AFTPH, MAP3K9, LCE1E, ZBTB43, SERPINB5, EMB, MAP7, DDI2, RCOR1, CPEB4, STX11, PERP, HOMER2, MPP7, LYPD5, TPD52, PTBP3, WASL, TC2N, LNX2, NECTIN4, SLAIN2, ARAP2, GRHL1, C1orf116,
ARHGAP32, CMIP, PPP1R14C, EPB41L4B, ARHGEF35, CLCA2, IL36RN, LGALSL, ABCG1, RAB6A, GRHL2, SLC5A1, YOD1, EFCAB14, CCDC6, JAG1, CCSER2, ABCA12, SLC39A2, GCH1, TPRG1, CEACAM5, KIAA1671, WFDC5, KLK10,
TTC39B, ALOX12B, NPNT, MUC15, FEM1B, CD2AP, RAB3IP, TMPRSS11F, ZNF185, PROM2, FRMD4B, DEFB1, AQP3, SDR16C5, TUFT1, ZNF750, ANKRD31, SH3RF2, PTP4A1, CHMP4C, HPSE, P2RY1, PIK3C2B, CNFN, ESYT3,
FHIP1A, AQP9, ADRB2, MCTP2, MAFB, FOXQ1, CLDN1, EHF, TIAM1, GRHL3, CLINT1, IL36B, SPRR2A, EPHX3, CERS3, GRPEL2, AFF1, KIF21A, USP6NL, BAZ1A, SPAG1, GRIP1, RAB27B, GJB2, CRYBG1,
MICAL2, TAB3, PPP1R13B, GAB1, DAAM1, TET2, ATP11B, PLEKHF2, NMU, RNF149, SLK, THBD, NCOA3, ABI1, ATP1B1, ERMP1, TMPRSS4, EGR3, MAPK13, IQGAP1, NEBL, RAD51AP2, LCE6A, HIPK3, TET3,
WIPF2, ADAP2, B3GNT5, IRF6, CDSN, PLEKHA1, SLC6A14, DSC3, SLC26A9, PTPRE, FZD6, ZNRF2, BARX2, RASSF10, CLDND1, KLK1, RP11-925D8.3, RELCH, SLMAP, ATP6V1C2, GLTP, MTSS1, YTHDC1, CYP2C18, IL36G,
ETV3, MCUR1, RIOK3, HAL, GDPD3, SOWAHC, RANBP9, SH3BGRL2, SLC22A3, RMND5A, TRPV3, TRIM33, PLB1, ENDOU, CCNI, CLEC5A, XK, ELOVL4, TTC9, NECTIN1, STEAP4, FAM25A, EXPH5, CAST, ITM2B,
KIAA1217, LY6G6C, CLCN3, PGLYRP4, EEF1DP3, FOSL2, EXOC6B, GNAI1, CNOT6, IL36R, KLK13, SLC15A1, SACK1C, FOXO1, AFDN, PTPN3, GSDMC, MTND3P12, ST13P20, CTNND1, DUOXA1, PLEKHG1, ADGRF4, ZNF770, CPEB3,
CHMP1B, NCF2, ITSN2, CYP4F3, RAB3D, OTUD1, CTNNBIP1, TMEM154, MED13, ANO1, CLPX, WWC1, BCL11B, TNFSF10, CLCA4, KLK7, PPTC7, LRRC1, ARG1, LCE2A, KMT2E, GJB6, HIPK1, GPBP1L1, CASP14
